Gene set: ant-1.1
Species: Caenorhabditis elegans
Database: WormEnrichr library PPI Hubs BioGRID 2018
Set type: interaction partners of the named gene

Genes (10):
- daf-22 (Non-specific lipid-transfer protein-like 2)
- unc-97 (LIM domain-containing protein unc-97)
- phb-1 (Mitochondrial prohibitin complex protein 1)
- cyp-14A5 (CYtochrome P450 family)
- daf-3 (Smad protein daf-3)
- mat-3 (Cell division cycle protein 23 homolog)
- pdl-1 (Phosphodiesterase delta-like protein)
- pqn-54 (Prion-like-(Q/N-rich)-domain-bearing protein)
- dnc-2 (putative dynactin subunit 2)
- ZK849.1 (PDZ domain-containing protein)
